Endothelial cells, Adipose
Mus musculus, singleCellBase

Subtypes: Endothelial progenitors
Papers: Perivascular adipose tissue-derived stromal cells contribute to vascular remodeling during aging | Stromal Cells Covering Omental Fat-Associated Lymphoid Clusters Trigger Formation of Neutrophil Aggregates to Capture Peritoneal Contaminants | Single-Cell RNA Profiling Reveals Adipocyte to Macrophage Signaling Sufficient to Enhance Thermogenesis | KLF4 (Kruppel-Like Factor 4)-Dependent Perivascular Plasticity Contributes to Adipose Tissue inflammation
Tissue: Adipose

Markers, PMID 31087498 (2):
- Sca1
- Cd34 (CD34 antigen)

Markers, PMID 31087498 (1):
- Pecam1 (platelet/endothelial cell adhesion molecule 1)

Markers, PMID 32294409 (2):
Cdh5 Pecam1

Markers, PMID 32755590 (4):
Cldn5, Egfl7, Kdr, Mmrn1

Markers, PMID 33054397 (1):
- Cdh5 (cadherin 5)
